Ictalurus punctatus: curated Gene Ontology annotations (part 1 of 2)
Source: UniProt-GOA
Evidence codes: EXP inferred from experiment; IC inferred by curator; IDA direct assay; IEP expression pattern; IMP mutant phenotype; IPI physical interaction; ISS sequence or structural similarity; ND no data; TAS traceable author statement

B cell proliferation (biological process, GO:0042100)
- txn (Thioredoxin): involved in, IDA PMID:11207242

DNA damage response (biological process, GO:0006974)
- tp53 (Cellular tumor antigen p53): involved in, ISS

G protein-coupled opsin signaling pathway (biological process, GO:0016056)
- rho (Rhodopsin): involved in, ISS

G protein-coupled receptor signaling pathway (biological process, GO:0007186)
- cga (Glycoprotein hormones alpha chain): involved in, ISS

T cell mediated cytotoxicity (biological process, GO:0001913)
- Q0GKX6 (Ig-like domain-containing protein): involved in, IDA PMID:26856701

absorption of visible light (biological process, GO:0016038)
- rho: involved in, ISS

adenylate cyclase-activating G protein-coupled receptor signaling pathway (biological process, GO:0007189)
- Gnal (Guanine nucleotide-binding protein G(Olf) subunit alpha): involved in, IDA (part of ciliated olfactory receptor neuron; part of olfactory bulb) PMID:14561860
- tshr (Thyrotropin receptor): involved in, ISS

antibacterial innate immune response (biological process, GO:0140367)
- V5N6P9 (Globin domain-containing protein): acts upstream of or within positive effect, IMP PMID:18538841
- APOA1 (Apolipoprotein A-I): involved in, IMP PMID:23954697
- Q6S9E2 (Globin domain-containing protein): acts upstream of or within positive effect, IMP PMID:18538841

biological_process (biological process, GO:0008150)
- flot1 (Flotillin): involved in, ND

cell surface receptor signaling pathway (biological process, GO:0007166)
- tshr: involved in, ISS

cellular response to UV (biological process, GO:0034644)
- FAS (Tumor necrosis factor receptor superfamily member 6): involved in, IDA PMID:15375637
- Q6E5U7 (Tumor necrosis factor receptor superfamily member 6): involved in, IDA PMID:15375637

cellular response to UV-B (biological process, GO:0071493)
- CRIP1 (LIM zinc-binding domain-containing protein): involved in, ISS

cellular response to antibiotic (biological process, GO:0071236)
- CRIP1: involved in, ISS

cellular response to corticotropin-releasing hormone stimulus (biological process, GO:0071376)
- POMC (Proopiomelanocortin): involved in, IMP (occurs in T cell; occurs in B cell)

cellular response to estradiol stimulus (biological process, GO:0071392)
- esr1 (Estrogen receptor): involved in, IMP (occurs in leukocyte) PMID:24973517

cellular response to external biotic stimulus (biological process, GO:0071217)
- STAT6 (Signal transducer and activator of transcription): involved in, IDA (occurs in leukocyte; occurs in blood; causally upstream of obsolete protein import into nucleus, translocation) PMID:9683258

cellular response to glycoprotein (biological process, GO:1904588)
- tshr: involved in, ISS

cellular response to lectin (biological process, GO:1990858)
- STAT6: involved in, IDA (occurs in leukocyte; occurs in blood; causally upstream of obsolete protein import into nucleus, translocation) PMID:9683258

cellular response to lipopolysaccharide (biological process, GO:0071222)
- POMC: involved in, IDA (occurs in lymphocyte; occurs in blood)
- STAT6: involved in, IDA (occurs in leukocyte; occurs in blood; causally upstream of obsolete protein import into nucleus, translocation) PMID:9683258

cellular response to phorbol 13-acetate 12-myristate (biological process, GO:1904628)
- FAS: involved in, IDA PMID:15375637
- Q6E5U7: involved in, IDA PMID:15375637
- STAT6: involved in, IDA (occurs in leukocyte; occurs in blood; causally upstream of obsolete protein import into nucleus, translocation) PMID:9683258

cellular response to thyrotropin-releasing hormone (biological process, GO:1905229)
- tshr: involved in, ISS

cellular response to virus (biological process, GO:0098586)
- Q0GKX6: involved in, IDA PMID:26856701

cytoplasmic translation (biological process, GO:0002181)
- rps28 (Small ribosomal subunit protein eS28): involved in, ISS
- rpl24 (Large ribosomal subunit protein eL24): involved in, ISS
- rps29 (Small ribosomal subunit protein uS14): involved in, ISS
- rps23 (Small ribosomal subunit protein uS12): involved in, ISS
- rpl18 (Large ribosomal subunit protein eL18): involved in, ISS
- rps6 (Small ribosomal subunit protein eS6): involved in, ISS
- rps21 (Small ribosomal subunit protein eS21): involved in, ISS

defense response to Gram-negative bacterium (biological process, GO:0050829)
- hamp (Hepcidin-1 precursor): involved in, IDA PMID:24269761
- C9DTM6 (Myeloperoxidase): involved in, IDA PMID:23126429
- HMGB2 (High mobility group protein B2): involved in, ISS (occurs in spleen; occurs in kidney); involved in, ISS (occurs in leukocyte; occurs in spleen; occurs in kidney)
- Q3YMZ8 (Hepcidin): involved in, IDA PMID:24269761
- R4UMR3 (Lysozyme g): involved in, IMP PMID:23978564
- LYG (Lysozyme g): involved in, IMP PMID:23978564

defense response to Gram-positive bacterium (biological process, GO:0050830)
- H2A (Histone H2A): involved in, ISS
- hamp: involved in, IDA PMID:24269761
- Q3YMZ8: involved in, IDA PMID:24269761
- R4UMR3: involved in, IMP PMID:23978564
- LYG: involved in, IMP PMID:23978564

defense response to bacterium (biological process, GO:0042742)
- P81903 (Histone H2B 1): involved in, IDA PMID:9645227

defense response to fungus (biological process, GO:0050832)
- P81903: involved in, IDA PMID:9645227

defense response to virus (biological process, GO:0051607)
- IFN (Interferon): involved in, IMP PMID:12969796

estrogen receptor signaling pathway (biological process, GO:0030520)
- esr1: involved in, IMP (occurs in leukocyte) PMID:24973517

gamete generation (biological process, GO:0007276)
- tshr: involved in, IEP PMID:19523396

glucose homeostasis (biological process, GO:0042593)
- rps6: involved in, ISS

gonad development (biological process, GO:0008406)
- esr2 (Estrogen receptor beta): involved in, TAS PMID:15081833

hyperosmotic salinity response (biological process, GO:0042538)
- gh (Somatotropin): involved in, IDA PMID:12957475
- A7LFX3 (Growth hormone): involved in, IDA PMID:12957475

immune response (biological process, GO:0006955)
- Q0GKX6: involved in, IDA PMID:26856701

innate immune response (biological process, GO:0045087)
- H2A: involved in, ISS
- NCCRP-1 (FBA domain-containing protein): involved in, IMP PMID:11847564
- P81903: involved in, IDA PMID:9645227
- nccrp1 (F-box only protein 50): involved in, IMP PMID:11847564

intrinsic apoptotic signaling pathway in response to DNA damage (biological process, GO:0008630)
- CRIP1: involved in, ISS

leukocyte mediated cytotoxicity (biological process, GO:0001909)
- NCCRP-1: involved in, IMP PMID:11847564
- nccrp1: involved in, IMP PMID:11847564

lymphocyte proliferation (biological process, GO:0046651)
- NFATC1 (RHD domain-containing protein): involved in, IMP (happens during cellular response to lectin; occurs in leukocyte; occurs in blood) PMID:12377217

negative regulation of gene expression (biological process, GO:0010629)
- Oct1 (POU domain protein): involved in, IDA PMID:17266766
- GPR18 (N-arachidonyl glycine receptor): involved in, IDA (occurs in gill) PMID:23891864

nitric oxide production involved in inflammatory response (biological process, GO:0002537)
- APOA1: acts upstream of or within positive effect, IMP (occurs in macrophage) PMID:23954697

oxidative demethylation (biological process, GO:0070989)
- Q9DEW9 (Cytochrome P450): involved in, IMP PMID:17459590

positive regulation of DNA binding (biological process, GO:0043388)
- txn: involved in, ISS

positive regulation of DNA-templated transcription (biological process, GO:0045893)
- Oct2 (Oct2 beta): involved in, IDA PMID:19041136
- Oct-2 (POU domain protein): involved in, IDA PMID:19041136
- gtf3a (Transcription factor IIIA): involved in, IMP PMID:9426240

positive regulation of androgen secretion (biological process, GO:2000836)
- cgbb (Glycoprotein hormone subunit beta domain-containing protein): involved in, IMP (occurs in testis) PMID:17641288
- cgba (Gonadotropin subunit beta-1): involved in, IMP (occurs in testis) PMID:17641288

positive regulation of cell population proliferation (biological process, GO:0008284)
- GPR18: involved in, IDA (occurs in gill; happens during defense response to Gram-negative bacterium) PMID:23891864

positive regulation of estradiol secretion (biological process, GO:2000866)
- cgbb: involved in, IDA (occurs in ovarian follicle) PMID:17641288
- cgba: involved in, IDA (occurs in ovarian follicle) PMID:17641288

positive regulation of gene expression (biological process, GO:0010628)
- cgbb: involved in, IDA (occurs in ovarian follicle) PMID:17641288
- Q4LET9 (Motilin/ghrelin-associated peptide domain-containing protein): involved in, IDA PMID:16111526
- Oct-2: involved in, IDA PMID:17266766
- Q4LET8 (Motilin/ghrelin-associated peptide domain-containing protein): involved in, IDA PMID:16111526
- cgba: involved in, IDA (occurs in ovarian follicle) PMID:17641288
- R4UMR3: involved in, IMP (occurs in kidney) PMID:23978564
- GPR18: involved in, IDA (occurs in gill) PMID:23891864
- LYG: involved in, IMP (occurs in kidney) PMID:23978564

positive regulation of growth hormone secretion (biological process, GO:0060124)
- Q4LET9: involved in, IDA PMID:16111526
- Q4LET8: involved in, IDA PMID:16111526

positive regulation of interleukin-3 production (biological process, GO:0032752)
- Q0GKW2 (Ig-like domain-containing protein): involved in, IMP (happens during cellular response to phorbol 13-acetate 12-myristate) PMID:24504017

positive regulation of interleukin-4 production (biological process, GO:0032753)
- Q0GKW2: involved in, IMP (happens during cellular response to phorbol 13-acetate 12-myristate) PMID:24504017

positive regulation of interleukin-6 production (biological process, GO:0032755)
- Q0GKW2: involved in, IMP (happens during cellular response to phorbol 13-acetate 12-myristate) PMID:24504017

positive regulation of lysozyme activity (biological process, GO:1903592)
- GPR18: involved in, IDA PMID:23891864

positive regulation of macrophage chemotaxis (biological process, GO:0010759)
- PPIA (Peptidyl-prolyl cis-trans isomerase): involved in, IDA PMID:23634847
- Q4JI29 (Peptidyl-prolyl cis-trans isomerase): involved in, IDA PMID:23634847
- A3RL80 (Peptidyl-prolyl cis-trans isomerase): involved in, IDA PMID:23634847

positive regulation of nitric oxide biosynthetic process (biological process, GO:0045429)
- R4UMR3: involved in, IMP (occurs in macrophage) PMID:23978564
- GPR18: involved in, IDA (occurs in macrophage; happens during defense response to Gram-negative bacterium) PMID:23891864
- LYG: involved in, IMP (occurs in macrophage) PMID:23978564

positive regulation of phagocytosis (biological process, GO:0050766)
- Q0GKW2: involved in, IMP PMID:24504017; involved in, IMP PMID:25977286
- Q8AY96 (High affinity immunoglobulin epsilon receptor subunit gamma): involved in, IMP PMID:25977286
- Q0GKA9 (Ig-like domain-containing protein): involved in, IMP PMID:25977286

positive regulation of phosphorylation (biological process, GO:0042327)
- Q0GKW2: involved in, IMP PMID:24504017

positive regulation of reactive oxygen species biosynthetic process (biological process, GO:1903428)
- R4UMR3: involved in, IMP (occurs in macrophage) PMID:23978564
- LYG: involved in, IMP (occurs in macrophage) PMID:23978564

positive regulation of steroid biosynthetic process (biological process, GO:0010893)
- cga: involved in, ISS

positive regulation of transcription by RNA polymerase II (biological process, GO:0045944)
- tp53: involved in, ISS

positive regulation of tumor necrosis factor production (biological process, GO:0032760)
- Q0GKW2: involved in, IMP (happens during cellular response to phorbol 13-acetate 12-myristate) PMID:24504017

potassium ion export across plasma membrane (biological process, GO:0097623)
- Q98SV4 (BTB domain-containing protein): involved in, IMP PMID:11238731

protein localization to nucleus (biological process, GO:0034504)
- rpl11 (Large ribosomal subunit protein uL5): involved in, ISS

protein sumoylation (biological process, GO:0016925)
- sumo1 (Small ubiquitin-related modifier): involved in, ISS

regulation of DNA-templated transcription (biological process, GO:0006355)
- Q6QR58 (BHLH domain-containing protein): involved in, IDA (occurs in T cell; occurs in B cell) PMID:15900499
- Q6QR57 (BHLH domain-containing protein): involved in, IDA (occurs in B cell; occurs in T cell) PMID:15900499
- Q56R80 (Transcription factor E2-alpha): involved in, IDA (occurs in B cell; occurs in T cell) PMID:15900499

regulation of immune response (biological process, GO:0050776)
- esr1: involved in, IMP (occurs in leukocyte) PMID:24973517

regulation of signaling receptor activity (biological process, GO:0010469)
- cga: involved in, ISS

response to L-arginine (biological process, GO:1903576)
- gh: involved in, IDA PMID:23796823
- A7LFX3: involved in, IDA PMID:23796823
- Q6V293 (Insulin-like domain-containing protein): involved in, IDA PMID:23796823

response to amino acid (biological process, GO:0043200)
- Gnal: involved in, IDA (part of ciliated olfactory receptor neuron; part of olfactory bulb glomerular layer) PMID:14561860
- Gnaq (Guanine nucleotide-binding protein subunit alpha): involved in, IDA (part of microvillous olfactory receptor neuron; part of olfactory bulb glomerular layer; part of ciliated olfactory receptor neuron) PMID:14561860

response to antibiotic (biological process, GO:0046677)
- hsp90a.1 (Histidine kinase/HSP90-like ATPase domain-containing protein): involved in, ISS

response to bile acid (biological process, GO:1903412)
- Gnal: involved in, IDA (part of ciliated olfactory receptor neuron; part of olfactory bulb glomerular layer) PMID:14561860

response to cold (biological process, GO:0009409)
- g6pd (Glucose-6-phosphate 1-dehydrogenase): involved in, IDA (occurs in liver) PMID:3170825
- HCD2 (3-hydroxyacyl-CoA dehydrogenase type-2): involved in, IDA (occurs in liver) PMID:3170825
- LDHA (L-lactate dehydrogenase): involved in, IDA (occurs in liver) PMID:3170825
- ldha (L-lactate dehydrogenase): involved in, IDA (occurs in liver) PMID:3170825
- hsp90a.1: involved in, ISS

response to follicle-stimulating hormone (biological process, GO:0032354)
- FSHR (Follicle-stimulating hormone receptor): involved in, IMP PMID:11514332

response to food (biological process, GO:0032094)
- Q6V293: involved in, IDA PMID:16126422

response to heat (biological process, GO:0009408)
- g6pd: involved in, IDA (occurs in liver) PMID:3170825
- HCD2: involved in, IDA (occurs in liver) PMID:3170825
- LDHA: involved in, IDA (occurs in liver) PMID:3170825
- ldha: involved in, IDA (occurs in liver) PMID:3170825
- hsp90a.1: involved in, ISS

response to human chorionic gonadotropin (biological process, GO:0044752)
- tshr: involved in, IMP PMID:19523396
- TSHR (Thyrotropin receptor): involved in, IMP PMID:11207219

response to peptide hormone (biological process, GO:0043434)
- gh: involved in, IDA PMID:16111526; involved in, IMP PMID:12957475
- A7LFX3: involved in, IDA PMID:16111526; involved in, IMP PMID:12957475

response to radiation (biological process, GO:0009314)
- txn: involved in, ISS

response to starvation (biological process, GO:0042594)
- gh: involved in, IDA PMID:16126422
- A7LFX3: involved in, IDA PMID:16126422

response to thyroid hormone (biological process, GO:0097066)
- tshr: involved in, IMP PMID:19523396

response to xenobiotic stimulus (biological process, GO:0009410)
- esr2: involved in, TAS PMID:15081833

response to zinc ion (biological process, GO:0010043)
- CRIP1: involved in, ISS

ribosomal large subunit biogenesis (biological process, GO:0042273)
- gtf3a: involved in, ISS

ribosomal small subunit biogenesis (biological process, GO:0042274)
- rps15a (Small ribosomal subunit protein uS8): involved in, ISS
- rps24 (Small ribosomal subunit protein eS24): involved in, ISS
- rps27a (Ubiquitin-ribosomal protein eS31 fusion protein): involved in, ISS

skeletal muscle satellite cell migration (biological process, GO:1902766)
- RHOC (Rho-related gtp-binding protein rhoc): involved in, ISS
- Rhoa (Transforming protein RhoA): involved in, ISS

tRNA splicing, via endonucleolytic cleavage and ligation (biological process, GO:0006388)
- Q2EGP9 (Protein archease): involved in, ISS

thyroid-stimulating hormone signaling pathway (biological process, GO:0038194)
- tshr: involved in, ISS; involved in, IMP PMID:19523396

transducin-mediated opsin signaling pathway (biological process, GO:0141190)
- rho: involved in, ISS

type I interferon-mediated signaling pathway (biological process, GO:0060337)
- IFN: involved in, IMP PMID:12969796

wound healing, spreading of cells (biological process, GO:0044319)
- RHOC: involved in, ISS
- Rhoa: involved in, ISS

apical part of cell (cellular component, GO:0045177)
- Gnaq: located in, IDA (part of microvillous olfactory receptor neuron; part of olfactory bulb glomerular layer) PMID:14561860

basolateral plasma membrane (cellular component, GO:0016323)
- tshr: located in, ISS

cell surface (cellular component, GO:0009986)
- Q0GKX6: located in, IDA (part of cytotoxic T cell) PMID:26856701
- Gnaq: located in, IDA (part of olfactory epithelium) PMID:14561860
- NCCRP-1: located in, IDA PMID:11847564
- Q0GKW2: located in, IDA PMID:24504017
- Q8AY96: located in, IDA PMID:19800691
- B5LZ55 (TYRO protein tyrosine kinase-binding protein): located in, IDA PMID:19800691
- nccrp1: located in, IDA PMID:11847564
- Q0GKA9: located in, IDA PMID:19800691
- Q45UC9 (FcR gamma subunit): located in, IDA PMID:19800691
